# astrocyte cell migration

Organism: Macaca mulatta
Source: Gene Ontology annotations
Aspect: biological process
Evidence codes: IEA electronic annotation; ISS sequence or structural similarity

The orderly movement of an astrocyte, a class of large neuroglial (macroglial) cells in the central nervous system, the largest and most numerous neuroglial cells in the brain and spinal cord.

Genes annotated directly (2):
- CCL3 (chemokine (C-C motif) ligand 3): involved in, ISS
- HEXB (hexosaminidase subunit beta): involved in, IEA

Identifier: GO:0043615
Synonyms: astrocyte migration; astrocytic glial cell migration
Parent terms: is a glial cell migration
